microRNA set: GO0007621 negative regulation of female receptivity
Species: Homo sapiens
Database: miEAA, miRWalk GO mature

microRNAs (3):
hsa-miR-204-5p hsa-miR-27a-3p hsa-miR-335-5p
